GO Biological Process Annotations
Organism: Homo sapiens
Source: Harmonizome
curated annotations of genes with biological processes

corticosteroid hormone secretion: AGTR2, GHRL
  The regulated release of any corticosteroid hormone into the circulatory system. (Gene Ontology, GO_0035930)
negative regulation of aspartic-type endopeptidase activity involved in amyloid precursor protein catabolic process: SORL1
  Any process that stops, prevents or reduces the frequency, rate or extent of aspartic-type endopeptidase activity involved in amyloid precursor protein catabolic process. (Gene Ontology, GO_1902960)
positive regulation of natural killer cell cytokine production: IL21
  Any process that activates or increases the frequency, rate, or extent of natural killer cell cytokine production. (Gene Ontology, GO_0002729)
negative regulation of zinc ion transmembrane import: SLC30A1
  Any process that stops, prevents, or reduces the frequency, rate or extent of the directed movement of zinc ions (Zn2+) from one side of a membrane to the other. (Gene Ontology, GO_0071584)
positive regulation of oxidative phosphorylation uncoupler activity: PARK7
  Any process that activates or increases the frequency, rate or extent of oxidative phosphorylation uncoupler activity. (Gene Ontology, GO_2000277)
metanephric cap mesenchymal cell proliferation involved in metanephros development: OSR1
  The multiplication or reproduction of metanephric cap mesenchymal cells, resulting in the expansion of the cell population. A metanephric cap mesenchymal cell is a mesenchymal cell that has condensed with other mesenchymal cells surrounding the ureteric bud tip. (Gene Ontology, GO_0090094)
regulation of sulfur amino acid metabolic process: BHMT, COMT
  Any process that modulates the frequency, rate or extent of the chemical reactions and pathways involving sulfur amino acids. (Gene Ontology, GO_0031335)
fibroblast growth factor receptor apoptotic signaling pathway: FGFR3
  An apoptotic signaling pathway that starts with a ligand binding to, or being withdrawn from, a fibroblast growth factor receptor (FGFR). (Gene Ontology, GO_1902178)
positive regulation of immune complex clearance by monocytes and macrophages: CCL2, CCR2
  Any process that increases the rate, frequency, or extent of the process of immune complex clearance by monocytes or macrophages. (Gene Ontology, GO_0090265)
negative regulation of transforming growth factor beta3 production: CD24
  Any process that stops, prevents, or reduces the frequency, rate, or extent of production of transforming growth factor-beta3. (Gene Ontology, GO_0032913)
positive regulation of oxidative stress-induced intrinsic apoptotic signaling pathway: FBXW7, MCL1, NOX1, PRKN, SFPQ, SOD1
  Any process that activates or increases the frequency, rate or extent of an oxidative stress-induced intrinsic apoptotic signaling pathway. (Gene Ontology, GO_1902177)
cytolysis in other organism involved in symbiotic interaction: ALB, C9
  The killing by an organism of a cell in a second organism by means of the rupture of cell membranes and the loss of cytoplasm, where the two organisms are in a symbiotic interaction. (Gene Ontology, GO_0051801)
positive regulation of low-density lipoprotein particle receptor biosynthetic process: CNPY2, FGF21, HNRNPK, SCAP
  Any process that activates or increases the frequency, rate or extent of the chemical reactions and pathways resulting in the formation of low-density lipoprotein receptors. (Gene Ontology, GO_0045716)
positive regulation of corticosterone secretion: CRH, TAC1
  Any process that activates or increases the frequency, rate or extent of corticosterone secretion. (Gene Ontology, GO_2000854)
mitochondrial respiratory chain complex ii biogenesis: SDHAF1
  The biogenesis of a mitochondrial respiratory chain complex II, a protein complex located in the mitochondrial inner membrane that forms part of the mitochondrial respiratory chain. Includes the synthesis of constituent proteins and their aggregation, arrangement and bonding together. (Gene Ontology, GO_0097032)
regulation of activation of membrane attack complex: C3, C6, CD59
  Any process that modulates the frequency, rate or extent of the activation of the membrane attack complex components of the complement cascade. (Gene Ontology, GO_0001969)
positive regulation of branching involved in lung morphogenesis: BMP4, CTNNB1, WNT2, WNT2B
  Any process that modulates the rate, frequency, or extent of the process in which a highly ordered sequence of patterning events generates the branched structures of the lung, consisting of reiterated combinations of bud outgrowth, elongation, and dichotomous subdivision of terminal units. (Gene Ontology, GO_0061047)
regulation of lateral motor column neuron migration: RELN
  Any process that modulates the frequency, rate or extent of lateral motor column neuron migration. (Gene Ontology, GO_1902076)
regulation of central b cell tolerance induction: FOXJ1
  Any process that modulates the frequency, rate, or extent of central B cell tolerance induction. (Gene Ontology, GO_0002895)
negative regulation of neural crest formation: FUZ
  Any process that decreases the rate, frequency, or extent of neural crest formation. Neural crest formation is the formation of the specialized region of ectoderm between the neural ectoderm (neural plate) and non-neural ectoderm. The neural crest gives rise to the neural crest cells that migrate away from this region as neural tube formation procedes. (Gene Ontology, GO_0090301)
regulation of canonical wnt signaling pathway involved in cardiac muscle cell fate commitment: DKK1, RBPJ
  Any process that modulates the frequency, rate or extent of canonical Wnt signaling pathway involved in cardiac muscle cell fate commitment. (Gene Ontology, GO_1901295)
positive regulation of polyamine transmembrane transport: AZIN1, AZIN2
  Any process that activates or increases the frequency, rate or extent of polyamine transmembrane transport. (Gene Ontology, GO_1902269)
positive regulation of viral budding via host escrt complex: TSG101, VPS37B, VPS4A
modulation by symbiont of defense-related host nitric oxide production: TLR2
  Any process in which an organism modulates the frequency, rate or extent of the production of nitric oxide as part of the defense response of the host organism. The host is defined as the larger of the organisms involved in a symbiotic interaction. (Gene Ontology, GO_0052163)
positive regulation of lymphotoxin a biosynthetic process: CD86
  Any process that activates or increases the frequency, rate or extent of the chemical reactions and pathways resulting in the formation of the cytokine lymphotoxin A. (Gene Ontology, GO_0043017)
regulation of metalloendopeptidase activity involved in amyloid precursor protein catabolic process: PICALM, SORL1
  Any process that modulates the frequency, rate or extent of metalloendopeptidase activity involved in amyloid precursor protein catabolic process. (Gene Ontology, GO_1902962)
insulin secretion involved in cellular response to glucose stimulus: RAB11B, RAB11FIP2, RAB11FIP5
  The regulated release of proinsulin from secretory granules (B granules) in the B cells of the pancreas; accompanied by cleavage of proinsulin to form mature insulin, in response to a glucose stimulus. (Gene Ontology, GO_0035773)
negative regulation of bile acid biosynthetic process: FGF19, NR1H4, PROX1
  Any process that stops, prevents, or reduces the frequency, rate or extent of the chemical reactions and pathways resulting in the formation of bile acids. (Gene Ontology, GO_0070858)
positive regulation of axon extension involved in regeneration: NTRK3
  Any process that activates, maintains or increases the rate of axon extension involved in regeneration. (Gene Ontology, GO_0048691)
negative regulation of retinal ganglion cell axon guidance: PTPRO, SLIT2
  Any process that decreases the frequency, rate, or extent of retinal ganglion cell axon guidance, the process in which the migration of an axon growth cone of a retinal ganglion cell (RGC) is directed to its target in the brain in response to a combination of attractive and repulsive cues. (Gene Ontology, GO_0090260)
